Organism: Danio rerio
Source: FishEnrichr library GO Biological Process 2018
Set type: genes annotated to a Gene Ontology biological process

Genes (53):
si:ch73-40a2, erbb2, mcm5, mdm2, pimr201, si:ch211-202m22, flt4, fgfr4, fgfr3, flt1, pimr62, pimr47, fancd2, fgfr1a, pimr64, pimr48, ddr2b, pimr60, fgfr2, pimr66, pimr46, pimr54, pimr56, pdgfra, yaf2,
LOC101882006, pimr50, pimr51, tyro3, runx1t1, pimr55, flt3, psen2, fgfr1b, pimr67, blm, pimr53, api5, pimr209, ddr2a, bcl2b, pimr63, pimr68, maea, LOC795735, grinab, spast, mst1rb, plrg1, cops5,
bcl2a, mst1ra, pimr65

Gene set: si:ch211-122l14
